# Papilloma

Organism: Homo sapiens
Source: Human Phenotype Ontology gene annotations

A tumor of the skin or mucous membrane with finger-like projections.

Genes with this phenotype in their diseases (16):
- AKT1 (AKT serine/threonine kinase 1): Cowden syndrome 6 (OMIM:615109, 1/2)
- APC (APC regulator of Wnt signaling pathway): Attenuated familial adenomatous polyposis (ORPHA:220460, occasional)
- CXCR4 (C-X-C motif chemokine receptor 4): WHIM syndrome (ORPHA:51636, frequent)
- DDB2 (damage specific DNA binding protein 2): Xeroderma pigmentosum (ORPHA:910, frequent)
- ERCC2 (ERCC excision repair 2, TFIIH core complex helicase subunit): Xeroderma pigmentosum (ORPHA:910, frequent)
- ERCC3 (ERCC excision repair 3, TFIIH core complex helicase subunit): Xeroderma pigmentosum (ORPHA:910, frequent)
- ERCC4 (ERCC excision repair 4, endonuclease catalytic subunit): Xeroderma pigmentosum (ORPHA:910, frequent)
- ERCC5 (ERCC excision repair 5, endonuclease): Xeroderma pigmentosum (ORPHA:910, frequent)
- FLT4 (fms related receptor tyrosine kinase 4): lymphatic malformation 1 (OMIM:153100, 7/71)
- HRAS (HRas proto-oncogene, GTPase): Costello syndrome (ORPHA:3071, frequent)
- MSH3 (mutS homolog 3): MSH3-related polyposis (ORPHA:480536, frequent)
- PORCN (porcupine O-acyltransferase): Focal dermal hypoplasia (ORPHA:2092, frequent)
- PTEN (phosphatase and tensin homolog): Cowden syndrome (ORPHA:201, very frequent)
- SEC23B (SEC23 homolog B, COPII component): Cowden syndrome 7 (OMIM:616858)
- XPA (XPA, DNA damage recognition and repair factor): Xeroderma pigmentosum (ORPHA:910, frequent)
- XPC (XPC complex subunit, DNA damage recognition and repair factor): Xeroderma pigmentosum (ORPHA:910, frequent)

Further genes annotated to more specific terms (37):
STK4 CD28 CD79B RNF31 LRRC8A IL7 FLT3LG SPI1 PDCD1 GATA2 ITPR3 ICOSLG PIK3R1 CD4 TPP2 DCLRE1C FCN3 BLNK CARMIL2 TCF3 NRAS SEC61A1 IGLL1 TMC6 ECM1
IGHM ATP2A2 RHOH CIB1 SASH3 POLD1 CD79A TP53 TMC8 DOCK8 PIK3CD IVNS1ABP

Identifier: HP:0012740
Parent terms: is a Neoplasm of the skin
Child terms with annotated genes: Facial papilloma (1); Choroid plexus papilloma (2); Verrucae (35)
